Organism: Danio rerio
Source: ZFIN single-gene phenotypes, by affected structure or process
Aspect: biological process

Genes whose perturbation gives this phenotype (1):
- fn1a (fibronectin 1a): (decreased process quality) fn1a<tl43c/tl43c> ZDB-PUB-240907-9

Further genes annotated to more specific terms (3):
- sim1a (SIM bHLH transcription factor 1a)
- prkci (protein kinase C, iota)
- efhc2 (EF-hand domain containing 2)

Phenotype: pronephric nephron tubule morphogenesis
The process in which the anatomical structures of a pronephric nephron tubule are generated and organized from an epithelium. A pronephric nephron tubule is an epithelial tube that is part of the pronephric nephron.
Identifier: GO:0039008
Parent terms: is a nephron tubule morphogenesis; part of pronephric nephron morphogenesis; part of pronephric nephron tubule development
Child terms with annotated genes: specification of pronephric tubule identity (1); pronephric proximal tubule morphogenesis (2); pronephric distal tubule morphogenesis (1)
